Gene list: PMC6622537-pone.0219774.s003.docx-0-FLT3 FLT3
Species: Homo sapiens
Database: Enrichr library Rummagene kinases
Study: PMC6622537
Set type: gene sets mined from supplementary tables of open-access papers
Resource: https://rummagene.com/

Genes (28):
- FOXP1 (forkhead box P1)
- FUS (FUS DNA/RNA binding protein)
- GOLGA5 (golgin A5)
- GOPC (golgi associated PDZ and coiled-coil motif containing)
- GPC3 (glypican 3)
- HMGA1 (high mobility group AT-hook 1)
- HMGA2 (high mobility group AT-hook 2)
- HRAS (HRas proto-oncogene, GTPase)
- IDH1 (isocitrate dehydrogenase (NADP(+)) 1)
- IL2 (interleukin 2)
- IRF4 (interferon regulatory factor 4)
- JAK2 (Janus kinase 2)
- JUN (Jun proto-oncogene, AP-1 transcription factor subunit)
- KIT (KIT proto-oncogene, receptor tyrosine kinase)
- KMT2A (lysine methyltransferase 2A)
- KRAS (KRas proto-oncogene, GTPase)
- LCK (LCK proto-oncogene, Src family tyrosine kinase)
- LMO2 (LIM domain only 2)
- MAF (MAF bZIP transcription factor)
- MAFB (MAF bZIP transcription factor B)
- MAML2 (mastermind like transcriptional coactivator 2)
- MAP2K4 (mitogen-activated protein kinase kinase 4)
- MDM2 (MDM2 proto-oncogene)
- MDM4 (MDM4 regulator of p53)
- MEN1 (menin 1)
- MET (MET proto-oncogene, receptor tyrosine kinase)
- MITF (melanocyte inducing transcription factor)
- MLH1 (mutL homolog 1)
